Structure: neural fold
Species: Mus musculus
Database: Alliance of Genome Resources curated wild-type expression
Identifier: EMAPA:32732
Parent terms: part of neural plate
Child terms with annotated genes: future brain neural fold (154); future spinal cord neural fold (81); neural crest (217)
Aspect: anatomical structure

Genes expressed here (161):
- Adh7: (TS13, RNA in situ) PMID:9097025
- Aldh1a1: (TS13, RNA in situ) PMID:9097025
- Anxa7: (TS13, immunohistochemistry) PMID:15819996
- Arhgap35: (TS12, RNA in situ) PMID:11044403
- Arid1b: (TS11, RNA in situ) PMID:21647563
- Axin2: (TS13, knock-in reporter) PMID:17123792
- B3gat1: (TS15, immunohistochemistry) PMID:8622766
- Bmp2: (TS12, RNA in situ) PMID:19393343; (TS12, RNA in situ) PMID:10662648; 1 more
- Bmp4: (TS13, RNA in situ) PMID:19393343
- Bmp7: (TS13, RNA in situ) PMID:19393343
- Bmpr1a (bone morphogenetic protein receptor, type 1A): (TS13, RNA in situ) PMID:19393343; (TS12, RNA in situ) PMID:19393343
- Bmpr1b: (TS13, RNA in situ) PMID:19393343
- Bmpr2: (TS13, RNA in situ) PMID:19393343
- C5ar1: (TS13, RNA in situ) PMID:23420882
- Carm1: (TS13, RNA in situ) PMID:11713257
- Ccnd1: (TS12, RNA in situ) PMID:9603423
- Ccnd2: (TS12, RNA in situ) PMID:9603423
- Ccnd3: (TS12, RNA in situ) PMID:9603423; (TS13, RNA in situ) PMID:9603423
- Cdh1: (TS12, knock-in reporter) PMID:18515427
- Cdon: (TS11, RNA in situ) PMID:10974670
- Cdx1: (TS13, immunohistochemistry) PMID:7900985
- Celsr1: (TS12, RNA in situ) PMID:17937400
- Celsr2: (TS12, RNA in situ) PMID:17937400
- Celsr3: (TS12, RNA in situ) PMID:17937400
- Chmp2a: (TS13, RNA in situ) PMID:37573008
- Chmp4b: (TS13, RNA in situ) PMID:37573008
- Chmp6: (TS13, RNA in situ) PMID:37573008
- Chmp7: (TS13, RNA in situ) PMID:37573008
- Cited2: (TS13, RNA in situ) PMID:19598128
- Cracd: (TS12, RNA in situ) PMID:31234534
- Crebbp: (TS13, RNA in situ) PMID:19598128; (TS13, RNA in situ) PMID:10610021; 1 more
- Cyfip1: (TS13, RNA in situ) PMID:9756361
- Dach1: (TS13, RNA in situ) PMID:10502109
- Dmbx1: (TS13, RNA in situ) PMID:11914943
- Dnmt3b: (TS12, immunohistochemistry) PMID:23094090
- Dvl3: (TS11, RNA in situ) PMID:8922524
- Efna5: (TS13, RNA in situ) PMID:14749425
- Enpp2 (ectonucleotide pyrophosphatase/phosphodiesterase 2): (TS13, RNA in situ) PMID:17366625
- Ep300: (TS13, RNA in situ) PMID:10610021; (TS13, immunohistochemistry) PMID:10610021; 1 more
- Epha2: (TS12, RNA in situ) PMID:7947319
- Epha7: (TS12, RNA in situ) PMID:8541219; (TS13, RNA in situ) PMID:8541219
- Epor: (TS12, immunohistochemistry)
- Esrp1: (TS11, RNA in situ) PMID:23233200
- Esrra: (TS13, RNA in situ) PMID:9256346
- Etv4: (TS13, RNA in situ) PMID:14749425
- Etv5 (ets variant 5): (TS15, RNA in situ) PMID:23872235
- Fbln1: (TS14, knock-in reporter) PMID:18538758; (TS13, knock-in reporter) PMID:18538758
- Fgf15: (TS12, RNA in situ) PMID:15081372; (TS11, RNA in situ) PMID:15081372
- Fgf17: (TS15, RNA in situ) PMID:23872235; (TS13, RT-PCR) PMID:23872235
- Fgf8: (TS13, RT-PCR) PMID:23872235; (TS13, RNA in situ) PMID:15196959; 1 more
- Fn1: (TS16, immunohistochemistry) PMID:3665768; (TS13, RNA in situ) PMID:20807571; 2 more
- Foxa1: (TS13, RNA in situ) PMID:8187630
- Foxa2: (TS11, RNA in situ) PMID:8187630; (TS13, RNA in situ) PMID:8187630; 1 more
- Foxd3: (TS13, RNA in situ) PMID:20807571
- Gabpa: (TS12, RNA in situ) PMID:15656975
- Gabpb1: (TS12, RNA in situ) PMID:15656975
- Gadd45a: (TS13, RNA in situ) PMID:21843656
- Gadd45g: (TS13, RNA in situ) PMID:21843656
- Gja1: (TS13, RNA in situ) PMID:9144923; (TS13, RNA in situ) PMID:20807571; 1 more
- Gldc: (TS14, RNA in situ) PMID:25736695
- Gli1: (TS11, RNA in situ) PMID:8150204; (TS13, RNA in situ) PMID:11668681; 1 more
- Gli2: (TS13, knock-in reporter) PMID:12361967; (TS13, RT-PCR) PMID:23872235
- Gli3: (TS13, RT-PCR) PMID:23872235
- Gpx2: (TS13, RNA in situ) PMID:21323725
- Hc (hemolytic complement): (TS13, RNA in situ) PMID:23420882
- Hdac1: (TS13, RNA in situ) PMID:12032080
- Hgs: (TS13, RNA in situ) PMID:37573008
- Hsd17b12: (TS13, knock-in reporter) PMID:20130115
- Hspg2: (TS16, immunohistochemistry) PMID:3665768; (TS15, immunohistochemistry) PMID:3665768
- Htr2b: (TS13, RNA in situ) PMID:7920184
- Id1: (TS13, RNA in situ) PMID:8989524; (TS14, RNA in situ) PMID:1361374
- Id2: (TS13, RNA in situ) PMID:8989524
- Id3: (TS13, RNA in situ) PMID:8989524
- Ihh: (TS13, RT-PCR) PMID:23872235
- Impa1: (TS15, RNA in situ) PMID:38855924
- Irf6: (TS14, immunohistochemistry) PMID:30689861; (TS12, RNA in situ) PMID:40113028
- Ist1: (TS13, RNA in situ) PMID:37573008
- Isyna1: (TS15, RNA in situ) PMID:38855924
- Kctd11: (TS12, RNA in situ) PMID:12186855; (TS13, RNA in situ) PMID:12186855; 1 more
- Limk1: (TS12, RNA in situ) PMID:8541208
- Lin28a: (TS13, immunohistochemistry) PMID:20179095
- Lmbrd1: (TS13, RNA in situ) PMID:27061115
- Lmx1a (LIM homeobox transcription factor 1 alpha): (TS13, RNA in situ) PMID:12351192
- Lrp2 (low density lipoprotein receptor-related protein 2): (TS13, immunohistochemistry) PMID:14983511
- Lrp5: (TS13, RNA in situ) PMID:37091972
- Lrp6: (TS13, knock-in reporter) PMID:37091972
- Lztr1: (TS13, RNA in situ) PMID:14613977
- Mdm2: (TS13, RNA in situ) PMID:11335127; (TS12, RNA in situ) PMID:11335127; 1 more
- Mef2a: (TS13, immunohistochemistry) PMID:8817457
- Meis2: (TS11, RNA in situ) PMID:9337138
- Mif (macrophage migration inhibitory factor (glycosylation-inhibiting factor)): (TS12, RNA in situ) PMID:10473131
- Mmp17: (TS12, knock-in reporter) PMID:28926609
- Msx1 (msh homeobox 1): (TS16, RNA in situ) PMID:1353971; (TS15, RNA in situ) PMID:2565810; 4 more
- Nkx1-2: (TS13, RNA in situ) PMID:7669696; (TS11, RNA in situ) PMID:7669696
- Nog: (TS13, RNA in situ) PMID:19393343
- Notch1: (TS11, RNA in situ) PMID:8645602
- Notch2: (TS12, RNA in situ) PMID:8645602
- Nr6a1: (TS11, RNA in situ) PMID:11702949
- Palld: (TS15, RNA in situ) PMID:28340616
- Pax3 (paired box 3): (TS13, RNA in situ) PMID:7915533; (TS13, RNA in situ) PMID:20807571; 2 more
- Pax6: (TS15, RNA in situ) PMID:7915533
- Pax7 (paired box 7): (TS15, RNA in situ) PMID:35950911
- Pdcd6ip: (TS13, RNA in situ) PMID:37573008
- Pdgfra: (TS13, immunohistochemistry) PMID:14699583
- Pgap1: (TS13, RNA in situ) PMID:19593386
- Pias1: (TS12, RNA in situ) PMID:21931855
- Pias2: (TS12, RNA in situ) PMID:21931855
- Pitx2 (paired-like homeodomain transcription factor 2): (TS12, RNA in situ) PMID:17075880; (TS12, RNA in situ) PMID:23274954
- Pkdcc: (TS13, RNA in situ) PMID:19097194
- Podxl: (TS15, immunohistochemistry) PMID:15701716
- Pomt1: (TS13, RNA in situ) PMID:15383666
- Pou3f2: (TS13, RNA in situ) PMID:8543156
- Ppm1g: (TS13, knock-in reporter) PMID:23723158
- Prdm12: (TS14, RNA in situ) PMID:26005867
- Prkag2: (TS13, RNA in situ) PMID:22683324
- Ptch1: (TS12, RNA in situ) PMID:8647801; (TS13, RT-PCR) PMID:23872235; 1 more
- Ptprz1: (TS13, knock-in reporter) PMID:9655611
- Racgap1: (TS15, knock-in reporter) PMID:11287179
- Ran: (TS11, RNA in situ) PMID:11900983
- Rgma: (TS13, RNA in situ) PMID:14749425
- Rgmb: (TS13, RNA in situ) PMID:14749425
- Scube3: (TS13, RNA in situ) PMID:17258941
- Sema6d: (TS14, RNA in situ) PMID:14977921
- Serpine2: (TS15, RNA in situ) PMID:8306878
- Sgpl1: (TS12, immunohistochemistry) PMID:23041657
- Shh: (TS12, RT-PCR) PMID:23872235; (TS13, RT-PCR) PMID:23872235
- Slit3: (TS12, RNA in situ) PMID:10433822
- Smad1: (TS13, immunohistochemistry) PMID:15196959
- Smad5: (TS13, immunohistochemistry) PMID:15196959
- Smad9: (TS13, immunohistochemistry) PMID:15196959
- Smarcb1 (SWI/SNF related BAF chromatin remodeling complex subunit B1): (TS12, RNA in situ) PMID:11095756
- Smo: (TS13, RT-PCR) PMID:23872235
- Sod1: (TS11, RNA in situ) PMID:17786570; (TS13, RNA in situ) PMID:17786570
- Sod2: (TS11, RNA in situ) PMID:21710439; (TS13, RNA in situ) PMID:21710439
- Sod3: (TS13, RNA in situ) PMID:21156216
- Sost: (TS15, knock-in reporter) PMID:23994639
- Sox10: (TS12, RNA in situ) PMID:40113028; (TS12, immunohistochemistry) PMID:23094090
- Sox9: (TS15, RNA in situ) PMID:25038043
- Sp8: (TS15, immunohistochemistry) PMID:23872235
- Spry1 (sprouty RTK signaling antagonist 1): (TS15, RNA in situ) PMID:23872235
- Sumo1: (TS12, RNA in situ) PMID:21931855
- Sumo2: (TS12, RNA in situ) PMID:21931855
- Tes: (TS12, RNA in situ) PMID:17937400
- Tfap2a: (TS13, immunohistochemistry) PMID:20807571; (TS14, immunohistochemistry) PMID:30689861; 1 more
- Tfap2e: (TS13, RNA in situ) PMID:15305293
- Tgfb2: (TS12, RNA in situ) PMID:7687212
- Trabd2b: (TS11, RNA in situ) PMID:25354456
- Uba2 (ubiquitin-like modifier activating enzyme 2): (TS12, RNA in situ) PMID:21931855
- Utf1: (TS12, RNA in situ) PMID:9524124
- Vangl2: (TS11, immunohistochemistry) PMID:16962386
- Vps25: (TS13, RNA in situ) PMID:37573008
- Vps36: (TS13, RNA in situ) PMID:37573008
- Vps37a: (TS13, RNA in situ) PMID:37573008
- Vps4a: (TS13, RNA in situ) PMID:37573008
- Wnt1: (TS13, RNA in situ) PMID:23094090; (TS13, RNA in situ) PMID:10946068; 1 more
- Zeb1 (zinc finger E-box binding homeobox 1): (TS13, knock-in reporter) PMID:16598713; (TS12, knock-in reporter) PMID:16598713
- Zfp202: (TS12, RNA in situ) PMID:18523156
- Zfp40: (TS13, RNA in situ) PMID:8432396
- Zfp536: (TS15, RNA in situ) PMID:19398580
- Zic2: (TS11, immunohistochemistry) PMID:17490632; (TS14, RNA in situ) PMID:17490632; 2 more
- Zic3 (zinc finger protein of the cerebellum 3): (TS11, immunohistochemistry) PMID:17490632

Further genes annotated to more specific terms (269):
Cnot1, Snai1, Eif3e, Gbx1, Hoxb6, Ntrk2, Septin9, Fzd3, Atf4, Tubg2, Wfdc1, Lfng, Ccna2, Inka1, Msx2, Plpp3, Hoxb3, Pou5f1, Cd34, Skil, Hesx1, Sox12, Dact1, Frat1, Ctf1,
Dnajb6, Pbx1, Crabp2, Kcne5, Epha4, Nsun3, Myc, Shroom3, Dscam, Gpr161, En2, Parm1, Efna3, Vegfa, Ror1, Ednrb, Igfbp5, Smarca4, Rdh1, Ednra, Hoxa2, Foxe3, Tmsb4x, Arid5b, Smim14,
Tyr, Cdh6, Ptk7, Zfp503, Dmrt3, Hoxb3os, Nrg1, Ofcc1, Yaf2, Uchl3, Ngfr, Otx2, Shc3, Nes, Hira, Sfn, Tyrp1, Dtna, Grk2, Rara, Ephb2, Dlg1, Gask1b, Sox8, Gdf11,
Ets1, Hoxb9, Snrk, Gbx2, Foxb1, Hoxb8, St8sia4, Nefl, Nsun7, Dlx1, Gtf2ird1, Shisa2, Neurod1, Hand1, Pou2f1, Myh9, Chmp1a, Mab21l2, En1, Mapk3, Nsun5, Kit, Flrt3, Lgi4, Hmgb1,
Slc2a4, Gap43, Zbtb16, Mitf, Ric8b, Rarg, Ift88, Ntf3, Snai2, Med28, Cxcr4, Ntn1, Six3, Hoxb5, Dusp6, Hexim1, Hoxb7, Cyp17a1, Erbb2, Pecam1, Jun, Gjc1, Tfap2c, Foxj3, Arl13b,
Pkd1, Selenop, Six6, Rax, Tenm3, Erbb3, Dlx2, Nedd9, Egr2, Hoxc8, Slit2, Marcks, Nsun2, Rbp1, Tcof1, Prdm10, Alx4, Rspo3, Cdh19, Plxna2, Rhbdl3, Lef1, Ascl1, Hoxb4, Olfm1,
Dct, Twist1, Vps4b, Mir3065, Hoxb1, Lpar1, Fgfr1, Chst15, Ahnak, Dlc1, Spint2, Nab2, Sp4, Sall4, Ltbp1, Pak3, Neurod4, Sall1, Or52e19b, Sox1, Cxcl12, Epo, Zic1, Ror2, Nrp1,
Bmp5, Cyp26a1, Brpf1, Tsc22d1, Cdh11, Fam181b, Ppt1, Hgf, Sox4, Rpsa, Trio, Casp3, Cyp11a1, Pappa, Nr5a1, Ranbp1, Flrt2, Nhlh1, Cdc42, Tubb3, Hes1, Chd7, Cd44, Qki, Nr5a2,
Irx3, Nsun4, Tcf12, Trim71, Met, Foxf2, Sox2, Ablim1, Wnt8b, H1f10, Neurog1, Mir338, Tgfbr2, Htr2a, Mapk1, Hoxa1, Ret, Ncam1, Chrdl1, Itga4, Sox11, Vangl1, Fbln5, Bmper, Tbx1,
Bmp6, Set, Ifitm3, Neurog2, Erg, Chmp2b, Hsp90aa1, Lpar5, Ntrk3, Tubg1, Amfr, Inka2, Lbx1, Mki67, Tenm4, Mycn, Ctnnb1, Hoxb2, Tal1, Gjb3, Zfp157, Mafb, Ovol2, Enah, Eftud2,
Gpc4, Boc, Sp5, Th, Gpx4, Fat1, St8sia2, Mef2c, Zeb2, Lmo4, Nrp2, Tbx2, Myh10, Efnb3, Nsun6, Crabp1, Pou3f1, Dlx5, Metrn
